hyperalgesia
Mus musculus, Mouse Genome Informatics, Mammalian Phenotype annotations of single-gene genotypes

increased sensitivity to painful stimuli; can be due to inflammatory response or due to damage to soft tissue containing nociceptors or injury to a peripheral nerve; it can be primary (at the site of the injury) or secondary (in the surrounding undamaged area)

Identifier: MP:0005407
Synonyms: decreased pain threshold
Parent terms: is a abnormal pain threshold
Child terms with annotated genes: hyperresponsive to tactile stimuli (13); decreased thermal nociceptive threshold (55); decreased chemical nociceptive threshold (8); decreased mechanical nociceptive threshold (6)

Genes whose perturbation gives this phenotype (17):
- Trpa1 (transient receptor potential cation channel, subfamily A, member 1): Trpa1<tm1Jul>/Trpa1<+> PMID:16564016
- Cgnl1 (cingulin-like 1): Cgnl1<em1(IMPC)Mbp>/Cgnl1<em1(IMPC)Mbp>
- Sstr4 (somatostatin receptor 4): Sstr4<tm1Szo>/Sstr4<tm1Szo> PMID:19622729
- Scn10a (sodium channel, voltage-gated, type X, alpha): Scn10a<tm1Lex>/Scn10a<tm1Lex> PMID:19931571
- Tacr1 (tachykinin receptor 1): Tacr1<tm1Sph>/Tacr1<tm1Sph> PMID:14625445
- Npb (neuropeptide B): Npb<tm1Ywa>/Npb<tm1Ywa> PMID:15983370; Npb<tm1Ywa>/Npb<+> PMID:15983370
- Ptger1 (prostaglandin E receptor 1 (subtype EP1)): Ptger1<tm1Sna>/Ptger1<tm1Sna> PMID:11375261
- Gria2 (glutamate receptor, ionotropic, AMPA2 (alpha 2)): Gria2<tm3.1Rsp>/Gria2<tm3.1Rsp> PMID:15541312
- Cnrip1 (cannabinoid receptor interacting protein 1): Cnrip1<em1(IMPC)Mbp>/Cnrip1<em1(IMPC)Mbp>
- Aldh2 (aldehyde dehydrogenase 2, mitochondrial): Aldh2<tm1Dmro>/Aldh2<+> PMID:25163478
- Asic3 (acid-sensing ion channel 3): Asic3<tm1Wsh>/Asic3<tm1Wsh> PMID:11754838
- Caskin1 (CASK interacting protein 1): Caskin1<tm1.1Tayk>/Caskin1<tm1.1Tayk> PMID:30359304
- Smn1 (survival motor neuron 1): Smn1<tm5(Smn1/SMN2)Mrph>/Smn1<tm5(Smn1/SMN2)Mrph> PMID:22802075
- Dolk (dolichol kinase): Dolk<tm1Lex>/Dolk<+>
- Lep (leptin): Lep<ob>/Lep<ob> PMID:19620723
- Adora1 (adenosine A1 receptor): Adora1<tm1Bbf>/Adora1<tm1Bbf> PMID:11470917
- Gnao1 (guanine nucleotide binding protein, alpha O): Gnao1<tm1Lbi>/Gnao1<tm1Lbi> PMID:9501252

Further genes annotated to more specific terms (63):
Acp3 Adgrg1 Adnp Aff2 Arx Avil B3gnt3 Bace1 Cacna1a Ccdc141 Cd200l2 Cd200r1 Cd274 Cntnap2 Col1a1 Esr2 Frmpd4 Gabbr1 Gabbr2 Gabra4 Gabrg1 Gabrr1 Gria1 Grin2a Grk5
Grm7 Kcna1 Kcnd2 Lmo7 Lrp3 Mettl15 Mmp24 Ndn Nfkb1 Ntn3 Ntrk1 Oprl1 Oprm1 P2rx2 Pde8a Pitx3 Ppard Ppp2r5d Prx Pstpip2 Ptprg Rab7 Rgs18 Rgsc796 Scn11a
Sema6c Serpina3n Shank3 Slc12a6 Slc40a1 Slc9a9 Snx11 sps Tecpr2 Thop1 Tlr2 Trim14 Zfhx2
